# regulation of protein neddylation (GO:2000434)

Organism: Homo sapiens
Source: miEAA, GO Annotations indirect mature

microRNAs (334):
hsa-miR-199a-5p, hsa-miR-6785-5p, hsa-miR-3665, hsa-miR-20a-5p, hsa-miR-6734-5p, hsa-miR-6778-3p, hsa-miR-5688, hsa-miR-19a-3p, hsa-miR-6831-3p, hsa-miR-548z, hsa-miR-1205, hsa-miR-4474-5p, hsa-miR-4758-3p, hsa-miR-495-3p, hsa-miR-939-5p, hsa-miR-7843-5p, hsa-miR-6856-5p, hsa-miR-8055, hsa-miR-18b-5p, hsa-miR-423-5p, hsa-miR-1207-5p, hsa-miR-5587-3p, hsa-miR-149-3p, hsa-miR-149-5p, hsa-miR-3690,
hsa-miR-6825-5p, hsa-miR-1277-5p, hsa-miR-19b-3p, hsa-miR-4786-5p, hsa-miR-155-5p, hsa-miR-4789-5p, hsa-miR-6879-5p, hsa-miR-3074-3p, hsa-miR-106b-5p, hsa-miR-1226-5p, hsa-miR-3672, hsa-miR-210-3p, hsa-miR-935, hsa-miR-298, hsa-miR-217-5p, hsa-miR-497-3p, hsa-miR-6834-5p, hsa-miR-7158-3p, hsa-miR-7847-3p, hsa-miR-26b-5p, hsa-miR-300, hsa-miR-136-3p, hsa-miR-1283, hsa-miR-4690-3p, hsa-miR-16-5p,
hsa-miR-3663-5p, hsa-miR-6763-3p, hsa-miR-494-3p, hsa-miR-668-5p, hsa-miR-3190-5p, hsa-miR-3175, hsa-miR-125a-3p, hsa-miR-132-5p, hsa-miR-3616-3p, hsa-miR-5197-5p, hsa-miR-625-3p, hsa-miR-4756-3p, hsa-miR-605-5p, hsa-miR-556-3p, hsa-miR-640, hsa-miR-25-3p, hsa-miR-454-3p, hsa-miR-539-5p, hsa-miR-7-2-3p, hsa-miR-3926, hsa-miR-6849-3p, hsa-miR-6832-5p, hsa-miR-191-5p, hsa-miR-7108-3p, hsa-miR-940,
hsa-miR-331-3p, hsa-miR-185-5p, hsa-miR-6773-5p, hsa-miR-4799-5p, hsa-miR-3150a-3p, hsa-miR-3163, hsa-miR-548s, hsa-miR-6763-5p, hsa-miR-4470, hsa-miR-8485, hsa-miR-3160-3p, hsa-miR-4707-5p, hsa-miR-1233-3p, hsa-miR-299-5p, hsa-miR-2682-5p, hsa-miR-3910, hsa-miR-4735-3p, hsa-miR-24-3p, hsa-miR-769-5p, hsa-miR-30a-3p, hsa-miR-4487, hsa-miR-6883-5p, hsa-miR-30e-5p, hsa-miR-20b-5p, hsa-miR-129-2-3p,
hsa-miR-429, hsa-miR-361-5p, hsa-miR-338-3p, hsa-miR-4499, hsa-miR-4728-5p, hsa-miR-620, hsa-miR-576-3p, hsa-miR-142-5p, hsa-miR-4295, hsa-miR-148b-3p, hsa-miR-202-5p, hsa-miR-3646, hsa-miR-7853-5p, hsa-miR-6831-5p, hsa-miR-616-5p, hsa-miR-2113, hsa-miR-6842-5p, hsa-miR-3121-3p, hsa-miR-381-3p, hsa-miR-371b-5p, hsa-miR-324-5p, hsa-miR-1306-5p, hsa-miR-3609, hsa-miR-22-3p, hsa-miR-378a-5p,
hsa-miR-448, hsa-miR-6755-5p, hsa-miR-4451, hsa-miR-514b-3p, hsa-miR-519c-3p, hsa-miR-5692a, hsa-miR-5681b, hsa-miR-6721-5p, hsa-miR-1228-3p, hsa-miR-558, hsa-miR-4709-5p, hsa-miR-138-5p, hsa-miR-4696, hsa-miR-4662a-5p, hsa-miR-511-3p, hsa-miR-4632-5p, hsa-miR-6815-3p, hsa-miR-548ah-5p, hsa-miR-30d-3p, hsa-miR-3934-5p, hsa-miR-130b-3p, hsa-miR-1343-5p, hsa-miR-17-5p, hsa-miR-6790-3p, hsa-miR-153-5p,
hsa-miR-6835-3p, hsa-miR-6747-3p, hsa-miR-196a-5p, hsa-miR-7110-5p, hsa-miR-4433b-5p, hsa-miR-5009-3p, hsa-miR-30c-5p, hsa-miR-200c-5p, hsa-miR-328-3p, hsa-miR-362-3p, hsa-miR-4531, hsa-miR-5094, hsa-miR-148a-3p, hsa-miR-3942-3p, hsa-miR-6843-3p, hsa-miR-5089-3p, hsa-miR-3116, hsa-miR-106a-3p, hsa-miR-301a-3p, hsa-let-7i-5p, hsa-miR-4664-5p, hsa-miR-6511a-5p, hsa-miR-6865-3p, hsa-miR-124-3p, hsa-miR-410-3p,
hsa-miR-129-1-3p, hsa-miR-34b-5p, hsa-miR-3662, hsa-miR-764, hsa-miR-4433a-3p, hsa-miR-296-5p, hsa-miR-107, hsa-miR-3149, hsa-miR-3927-3p, hsa-miR-30b-5p, hsa-miR-1910-3p, hsa-miR-223-5p, hsa-miR-4462, hsa-miR-192-5p, hsa-miR-889-3p, hsa-miR-548c-3p, hsa-miR-1234-3p, hsa-miR-6752-5p, hsa-miR-6807-5p, hsa-miR-569, hsa-miR-519d-3p, hsa-miR-218-5p, hsa-miR-513c-3p, hsa-miR-145-5p, hsa-miR-130a-3p,
hsa-miR-766-5p, hsa-miR-1270, hsa-miR-4763-3p, hsa-miR-92a-3p, hsa-miR-4463, hsa-miR-3666, hsa-let-7f-5p, hsa-miR-7-1-3p, hsa-miR-4668-3p, hsa-miR-5685, hsa-miR-3714, hsa-miR-4464, hsa-miR-373-5p, hsa-miR-2467-3p, hsa-miR-4701-5p, hsa-miR-6890-3p, hsa-miR-513a-3p, hsa-miR-6821-3p, hsa-miR-509-3-5p, hsa-miR-329-5p, hsa-miR-4748, hsa-miR-3689d, hsa-miR-3606-3p, hsa-miR-424-5p, hsa-miR-6134,
hsa-miR-548h-3p, hsa-miR-1322, hsa-miR-483-3p, hsa-miR-196b-5p, hsa-miR-5011-5p, hsa-let-7c-5p, hsa-miR-4722-5p, hsa-miR-6807-3p, hsa-miR-301b-3p, hsa-miR-5680, hsa-miR-92a-2-5p, hsa-miR-1303, hsa-miR-219b-5p, hsa-miR-3128, hsa-miR-4736, hsa-miR-4254, hsa-miR-548ac, hsa-miR-3152-3p, hsa-miR-302a-5p, hsa-miR-6848-3p, hsa-miR-371a-5p, hsa-miR-186-5p, hsa-miR-30e-3p, hsa-miR-6893-5p, hsa-miR-199b-5p,
hsa-miR-105-5p, hsa-miR-7852-3p, hsa-miR-5100, hsa-miR-93-5p, hsa-miR-657, hsa-miR-6851-5p, hsa-miR-589-3p, hsa-miR-509-5p, hsa-miR-484, hsa-miR-6724-5p, hsa-miR-7703, hsa-miR-3668, hsa-miR-342-5p, hsa-miR-10b-5p, hsa-miR-7106-5p, hsa-miR-2053, hsa-miR-6864-3p, hsa-miR-4644, hsa-miR-3678-3p, hsa-miR-27a-3p, hsa-miR-423-3p, hsa-miR-4796-5p, hsa-miR-1224-3p, hsa-miR-586, hsa-miR-1281,
hsa-miR-3123, hsa-miR-181a-5p, hsa-miR-4282, hsa-miR-33a-5p, hsa-miR-466, hsa-miR-6808-5p, hsa-miR-190a-3p, hsa-miR-30a-5p, hsa-miR-548bb-3p, hsa-miR-7107-5p, hsa-miR-3658, hsa-miR-4286, hsa-miR-329-3p, hsa-miR-106a-5p, hsa-miR-151a-3p, hsa-miR-548d-3p, hsa-miR-215-5p, hsa-miR-21-5p, hsa-miR-8053, hsa-miR-4693-3p, hsa-miR-4789-3p, hsa-miR-1-3p, hsa-miR-6758-5p, hsa-miR-4306, hsa-miR-1252-3p,
hsa-miR-3614-5p, hsa-miR-146a-5p, hsa-let-7b-5p, hsa-miR-16-1-3p, hsa-miR-425-5p, hsa-miR-624-3p, hsa-miR-491-3p, hsa-miR-6806-5p, hsa-miR-449c-5p, hsa-let-7e-3p, hsa-miR-6732-5p, hsa-miR-4418, hsa-miR-106b-3p, hsa-miR-4643, hsa-miR-138-1-3p, hsa-miR-491-5p, hsa-miR-6851-3p, hsa-miR-3919, hsa-miR-18a-5p, hsa-miR-7150, hsa-miR-4436b-3p, hsa-miR-433-3p, hsa-miR-144-3p, hsa-miR-30d-5p, hsa-miR-1250-3p,
hsa-miR-5580-3p, hsa-miR-152-3p, hsa-miR-6735-5p, hsa-miR-514a-3p, hsa-miR-372-5p, hsa-miR-382-5p, hsa-miR-4485-5p, hsa-miR-6083, hsa-miR-5192
